Gene set: GOCC_MOTILE_CILIUM
Species: Mus musculus
Database: MSigDB 2026.2.Mm, GO cellular component
Description: motile cilium
Exact source: GO:0031514

Members (504):
Eppin, Slc22a14, Cps1, Srpk2, Akap3, Cfap161, Dnah14, Ccr6, Stat2, Ssxb15, Cep164, Mkks, Spata7, Map2k2, Cct2, Acta2, Pkm, Dnah12, Hif1a, Abhd2, Mdm2, Bbs4, Clpsl2, Defb1, Pierce2,
Cyb5r3, Cfap91, Cfap58, Arl13a, Dusp3, Spa17, Gnai1, Rabl2, Gapdhs, Spef2, Akap9, Ssx2ip, Tubb5, Hmgb2, Pacrg, Slc2a5, Dnai2, Ccdc103, Pkd2, Lnpk, Hip1, Septin2, Atp1a1, Cfap36, Odf2,
Catsperz, Hydin, Cfap57, Gk2, Garin2, Ppp3r2, Dync2li1, Calm1, Tssk3, Tbc1d30, Pcnt, Atp5pf, Txndc8, Ssxb14, Cfap251, Pde1a, Tbc1d21, Cimip4, Ofd1, Mars1, Mpc1, Slc26a6, Dnah10, Saxo4, Efhc2,
Atp5f1a, Tekt5, Adcy10, Cetn2, Cfap61, Cox6b1, Rp2, Crocc, Cfap73, Cabyr, Clxn, Scnn1a, Rab11fip4, Cfap77, Ift20, Lrrc45, Rnf38, Septin10, Odf1, Ssxb8, Tubb2a, Spaca5, Tchp, Plpp3, Cfap300,
Cep295nl, Septin6, Ldha, Dnaaf11, Spef1, Tcte1, Clns1a, Tssk4, Cfap298, Cfap43, Ssxb13, Tmem232, Rsph6a, Anxa1, Marcks, Spata18, Cfap144, Cfap141, Csnk1d, Dnah8, Cimip2a, Cfap119, Cfap45, Cfap210, Tmem249,
Cbl, Tcp11, Ak9, Tacr2, Ift88, Timd6, Nubp1, Dnah7a, Cfap206, Rsph3b, Flad1, Gnal, Atp2b4, Map1s, Odf4, Nherf1, Atp5f1d, Ift81, Ndrg1, Nsf, Unc119b, Adam32, Park7, Spata33, Tas2r120,
Tuba1a, Egfr, Tubb1, Tubb2b, Cfap95, Efcab2, Hvcn1, Rsph4a, Gli2, Ssxb5, Ssxb10, Ssxb16, Vps13a, Pkd1, Tsga10, Cabcoco1, Rap1gap2, Psmc4, Lca5, Atg16l1, Ace, Glg1, Dnai1, Odad4, Tacr3,
Spmip5, Pierce1, Nme5, Cimap1b, Ift27, Acadm, Spmip11, Vdac2, Gas8, Cfap52, Ppp3cc, Dysf, Cfap20, Omp, Bbs1, Dusp21, Eml4, Catsper1, Cimip2b, Slc9b2, Hspd1, Arl13b, Akt1, Odad3, Ccdc39,
Capn2, Taf8, Flacc1, Tex55, Hk1, Dnah3, Ccdc146, Ift122, Nme8, Ak8, Cul3, Ttll6, Dnah9, Eprs1, Eno4, Saxo2, Zmynd12, Cep89, Ak1, Pgam1, Dctn3, Pgk2, Cby1, Cfap90, Ppp2r5e,
Ldhc, Tekt3, Cep350, Cfap221, Diablo, Adcy3, Rpgr, Spmip10, Cltc, Efhb, Slc2a2, Spag16, Tektl1, Cfap53, Dnah5, Dnah17, Cfap69, Hprt1, Pmfbp1, Mroh2b, Ddx6, Rsph1, Bbs9, Tektip1, Nsun7,
Aldoa, Camsap3, Wdr5, Dnah7c, Irgc, Atoh7, Cfap126, Ccdc172, Cptp, Ssxb9, Psma6, Ttll8, Fsip2, Septin7, Spaca9, Rbm5, Rsph14, Dnaaf4, Gm5901, Dnai4, Hadhb, Lrrc23, Cyld, Cyb5d1, Pafah1b1,
Wbp2nl, Lrpprc, Abcb6, Arl2, Intu, Kcnu1, Dnah11, Spata3, Spmip8, Tubb3, Ctnna1, Fscb, Dync2h1, Oaz3, Ssxb3, Cdk5rap2, Cimip2c, Cfap44, Ccdc40, Ndufs3, Met, Catspere1, Ptchd3, Sqstm1, Wdr11,
Drd2, Tekt2, Ssbp1, Lrrc46, Kif2a, Klc3, Tssk6, Prkcz, Dnah7b, Alms1, Tomm20, Odad1, Il4i1, Spmip6, Cd24a, Cox6a1, Ropn1, Slc9c1, Ift46, Pcdh11x, Spag1, Dnajb13, Ropn1l, Psmd10, Bbs2,
Ppp1ca, Tmem262, Catsperb, Vars1, C2cd6, Cetn1, Vps37a, Cdkl1, Tppp2, Ccdc34, Mlf1, Atp5mg, Ptpn23, Sord, Ak2, Spmip9, Bbof1, Cimap1a, Haus7, Ccdc65, Nek5, Kif23, Spag8, Cdk20, Cfap65,
Mff, Spag6, Drc7, Ribc2, Spata6, Gstm5, Rap1a, Acly, Phc1, Oxct2b, Akap4, Atp1a4, Dnah1, Csnk2b, Ssxb6, Scamp2, Akap14, Atp1b3, Ttc29, Iqub, Spata19, Tubb4b, Kif11, Dnah6, Atp6v0a2,
Nphp1, Catsper2, Grk3, Cfap70, Usp26, Afg3l2, Catsperd, Qrich2, Catsperg1, Dnhd1, Tle6, Braf, Atp1b1, Ak7, Hsp90aa1, Gabarap, Ctsh, Cabs1, Ccdc66, Wdr19, Lyzl6, Efcab9, Enkur, Slc9b1, Txndc2,
Ssxb1, Saxo1, Ct55, Drc1, Dydc1, Iqce, Spag6l, Dnah2, Cep20, Kif9, Slc26a3, Psmb5, Slco6c1, Slc8a3, Hyal3, Cnbd2, Slc26a8, Atp8a2, Fsip1, Dnali1, Slirp, Lyzl4, Cfap100, Ift172, Rsph3a,
Fhad1, Drc3, Actl7a, Ccdc181, Cfap68, Aaas, Rsph9, Ttll3, Cst11, Pramel1, Mns1, Ttll1, Brwd1, Tssk1, Tas2r136, Nme7, Cd52, Mak, Tubb4a, Ift43, Wbp11, Morn5, Bad, Septin4, Ift74,
Efcab6, Ran, Cep162, Dld, Daam1, Efhc1, Pfkm, Ccdc38, Tekt4, Kif3a, Ribc1, Cibar1, Catspere2, Wdr54, Prkaca, Ddb1, Semg1, Ssxa1, Catsper3, Adam15, Dynlt2a1, Adgb, Tcp11x2, Cby3, Rab11fip5,
Tacr1, Pten, Ccdc42, Sfn, Timd5, Spaca3, Stard10, Wdr64, Iqcg, Catsperg2, Mycbpap, Tekt1, Psma4, Rho, Huwe1, Cfap107, Cfap74, Sugt1, Timd2, Septin12, Ndufb11, Dcdc2c, Gnai3, Cfap276, Havcr1,
Dynlt4, Dynll2, Catsper4, Kif5b
